# Barhl1 (BarH like homeobox 1)

Organism: Mus musculus
Source: RegNetwork

Targets (2):
- Gtf2a1 (general transcription factor II A, 1)
- Med31 (mediator complex subunit 31)
